WAY-626713
Homo sapiens, Probes & Drugs

Targets (12):
- MEN1 (menin 1): biochemical pActivity 4.4
- HSD17B10 (hydroxysteroid 17-beta dehydrogenase 10): biochemical pActivity 4.45
- CASP1 (caspase 1): biochemical pActivity 4.4
- KMT2A (lysine methyltransferase 2A): biochemical pActivity 4.4
- ALDH1A1 (aldehyde dehydrogenase 1 family member A1): biochemical pActivity 4.5
- MAPK1 (mitogen-activated protein kinase 1): biochemical pActivity 5.1
- NPSR1 (neuropeptide S receptor 1): biochemical pActivity 5.2
- KDM4E (lysine demethylase 4E): biochemical pActivity 4.6
- HTT (huntingtin): biochemical pActivity 4.45
- MAPT (microtubule associated protein tau): biochemical pActivity 4.45
- HPGD (15-hydroxyprostaglandin dehydrogenase): biochemical pActivity 4.5
- TSHR (thyroid stimulating hormone receptor): biochemical pActivity 4.5
